# D-arabinose 1-dehydrogenase (NAD+) activity

Organism: Saccharomyces cerevisiae S288C
Source: Gene Ontology annotations
Aspect: molecular function
Evidence codes: IEA electronic annotation; RCA reviewed computational analysis

Catalysis of the reaction: D-arabinose + NAD+ = D-arabinono-1,4-lactone + NADH.

Genes annotated directly (2):
- ARA2 (D-arabinose 1-dehydrogenase (NAD(P)(+)) ARA2): enables, IEA; RCA (part of dehydro-D-arabinono-1,4-lactone biosynthetic process; occurs in cytosol; has input D-arabinose; has input NAD(1-); has output hydron)
- ARA1 (D-arabinose 1-dehydrogenase (NAD(P)(+)) ARA1): enables, IEA

Identifier: GO:0047816
Parent terms: is a D-arabinose 1-dehydrogenase [NAD(P)+] activity
